GO term: cerebrospinal fluid circulation
Species: Xenopus laevis
Database: Gene Ontology annotations
Description: The neurological system process driven by motile cilia on ependymal cells of the brain by which cerebrospinal fluid circulates from the sites of secretion to the sites of absorption. In ventricular cavities, the flow is unidirectional and rostrocaudal, in subarachnoid spaces, the flow is multi-directional.
Identifier: GO:0090660
Synonyms: cerebrospinal fluid flow; CSF circulation; CSF flow
Parent terms: is a epithelial cilium movement involved in extracellular fluid movement; is a nervous system process
Aspect: biological process
Evidence codes: ISS sequence or structural similarity

Genes annotated directly (1):
- dnaaf11.L (dynein axonemal assembly factor 11 L homeolog): acts upstream of or within, ISS
